# CPNE1

Organism: Homo sapiens
Source: miEAA, NPInter precursor

microRNAs (5):
- hsa-mir-181c
- hsa-mir-181d
- hsa-mir-196a-2
- hsa-mir-320a
- hsa-mir-6807
